Organism: Mus musculus
Source: ChIP-Atlas target genes
Method: ChIP-seq peaks within 1 kb of the transcription start site, averaged over public experiments; at most 1,000 genes are listed

Genes ranked by mean peak score (4):
Neurog3 Tmem267 Dux Ifrd1

Factor: Hdac6 (histone deacetylase 6)
